Organism: Homo sapiens
Source: Harmonizome dataset GeneRIF Biological Term Annotations
Set type: biological term
Association: gene-biological term associations from literature-supported statements describing functions of genes
Measurement: association by literature curation

Genes (29):
- ABCA3 (ATP binding cassette subfamily A member 3)
- ACE (angiotensin I converting enzyme)
- APEX1 (apurinic/apyrimidinic endodeoxyribonuclease 1)
- ATM (ATM serine/threonine kinase)
- CCL17 (C-C motif chemokine ligand 17)
- CD274 (CD274 molecule)
- CTSK (cathepsin K)
- FOXF1 (forkhead box F1)
- HLA-DRB1 (major histocompatibility complex, class II, DR beta 1)
- IL12A (interleukin 12A)
- IL17A (interleukin 17A)
- IL18 (interleukin 18)
- ITGAM (integrin subunit alpha M)
- ITGAX (integrin subunit alpha X)
- LIN28B (lin-28 RNA binding posttranscriptional regulator B)
- MUC1 (mucin 1, cell surface associated)
- MYD88 (MYD88 innate immune signal transduction adaptor)
- PDCD1 (programmed cell death 1)
- SFTPC (surfactant protein C)
- SFTPD (surfactant protein D)
- SHH (sonic hedgehog signaling molecule)
- SOD1 (superoxide dismutase 1)
- TAP1 (transporter 1, ATP binding cassette subfamily B member)
- TGFB1 (transforming growth factor beta 1)
- TLR9 (toll like receptor 9)
- TNF (tumor necrosis factor)
- TP53 (tumor protein p53)
- VEGFA (vascular endothelial growth factor A)
- XRCC1 (X-ray repair cross complementing 1)

Gene list: pneumonitis
A lung disease that involves lung parenchyma or alveolar inflammation and abnormal alveolar filling with fluid (consolidation and exudation). It results from a variety of causes including infection with bacteria, viruses, fungi or parasites, and chemical or physical injury to the lungs. It is accompanied by fever, chills, cough, and difficulty in breathing. (Experimental Factor Ontology, EFO_0003106)
